GO term: vitamin K metabolic process
Species: Canis lupus familiaris
Database: Gene Ontology annotations
Description: The chemical reactions and pathways involving any of the forms of vitamin K, quinone-derived vitamins which are involved in the synthesis of blood-clotting factors in mammals. Vitamin K substances share a methylated naphthoquinone ring structure and vary in the aliphatic side chains attached to the molecule.
Identifier: GO:0042373
Synonyms: vitamin K metabolism
Parent terms: is a ketone metabolic process
Child terms with annotated genes: vitamin K biosynthetic process (1)
Aspect: biological process
Evidence codes: IBA biological aspect of ancestor; IEA electronic annotation

Genes annotated directly (3):
- VKORC1 (vitamin K epoxide reductase complex subunit 1): involved in, IEA; IBA
- VKORC1L1 (vitamin K epoxide reductase complex subunit 1 like 1): involved in, IEA; IBA
- NQO1 (NAD(P)H quinone dehydrogenase 1): involved in, IEA

Further genes annotated to more specific terms (1):
UBIAD1
